Organism: Macaca mulatta
Source: Gene Ontology annotations
Aspect: biological process
Evidence codes: IEA electronic annotation

Genes annotated directly (2):
- CPS1 (carbamoyl-phosphate synthase 1): involved in, IEA
- SOD3 (superoxide dismutase 3): involved in, IEA

Further genes annotated to more specific terms (10):
- MTARC1 (mitochondrial amidoxime reducing component 1)
- POR (cytochrome p450 oxidoreductase)
- NOS3
- NOS2
- CYP1B1 (cytochrome P450 family 1 subfamily B member 1)
- CYB5B (cytochrome b5 type B)
- CYB5R3 (cytochrome b5 reductase 3)
- CYGB (cytoglobin)
- SPR (sepiapterin reductase)
- NOS1

GO term: nitric oxide metabolic process
The chemical reactions and pathways involving nitric oxide, nitrogen monoxide (NO), a colorless gas only slightly soluble in water.
Identifier: GO:0046209
Synonyms: nitric oxide metabolism
Parent terms: is a reactive nitrogen species metabolic process
Child terms with annotated genes: nitric oxide biosynthetic process (9); nitric oxide catabolic process (1)
